gallbladder cancer
Mus musculus, Alliance of Genome Resources disease annotations

A biliary tract cancer that is located in the gallbladder.

Identifier: DOID:3121
Synonyms: cancer of gallbladder; gallbladder Ca; gall bladder cancer; gall bladder cancers; gallbladder cancers; localized malignant gallbladder neoplasm
Parent terms: is a biliary tract cancer; is a Gallbladder Neoplasms
Child terms with annotated genes: gallbladder carcinoma (21)
Evidence codes: IEA electronic annotation

Associated genes (22):
- Gli1 (GLI-Kruppel family member GLI1): implicated via orthology, IEA based on GLI1 (Hsa)
- Lrp1b (low density lipoprotein-related protein 1B): implicated via orthology, IEA based on LRP1B (Hsa)
- Gstm1 (glutathione S-transferase, mu 1): marker via orthology, IEA based on GSTM1 (Hsa)
- Gstm6 (glutathione S-transferase, mu 6): marker via orthology, IEA based on GSTM1 (Hsa)
- Rbp4 (retinol binding protein 4, plasma): marker via orthology, IEA based on RBP4 (Hsa)
- Dpyd (dihydropyrimidine dehydrogenase): marker via orthology, IEA based on DPYD (Hsa)
- Cyp17a1 (cytochrome P450, family 17, subfamily a, polypeptide 1): implicated via orthology, IEA based on CYP17A1 (Hsa)
- Junb (jun B proto-oncogene, AP-1 transcription factor subunit): marker via orthology, IEA based on JUNB (Hsa)
- Bub1b (BUB1B, mitotic checkpoint serine/threonine kinase): marker via orthology, IEA based on BUB1B (Hsa)
- Cyp1a1 (cytochrome P450, family 1, subfamily a, polypeptide 1): implicated via orthology, IEA based on CYP1A1 (Hsa)
- Keap1 (kelch-like ECH-associated protein 1): implicated via orthology, IEA based on KEAP1 (Hsa)
- Gstm3 (glutathione S-transferase, mu 3): marker via orthology, IEA based on GSTM1 (Hsa)
- Rictor (RPTOR independent companion of MTOR, complex 2): implicated via orthology, IEA based on RICTOR (Hsa)
- Apc (APC, WNT signaling pathway regulator): implicated via orthology, IEA based on APC (Hsa)
- Gstm2 (glutathione S-transferase, mu 2): marker via orthology, IEA based on GSTM1 (Hsa)
- Apob (apolipoprotein B): implicated via orthology, IEA based on APOB (Hsa)
- Xrcc1 (X-ray repair complementing 1): implicated via orthology, IEA based on XRCC1 (Hsa)
- Ccr5 (C-C motif chemokine receptor 5): implicated via orthology, IEA based on CCR5 (Hsa)
- Egf (epidermal growth factor): marker via orthology, IEA based on EGF (Hsa) | implicated via orthology, IEA based on EGF (Hsa)
- Axin2 (axin 2): implicated via orthology, IEA based on AXIN2 (Hsa)
- Apoe (apolipoprotein E): implicated via orthology, IEA based on APOE (Hsa)
- Calr (calreticulin): marker via orthology, IEA based on CALR (Hsa)

Further genes annotated to more specific terms (21):
- Abo (ABO, alpha 1-3-N-acetylgalactosaminyltransferase and alpha 1-3-galactosyltransferase)
- Ace (angiotensin I converting enzyme)
- Actr3 (ARP3 actin-related protein 3)
- Antxr1 (anthrax toxin receptor 1)
- Birc3 (baculoviral IAP repeat-containing 3)
- Cdk1 (cyclin dependent kinase 1)
- Cfl1 (cofilin 1, non-muscle)
- Clptm1l (CLPTM1-like)
- Ddr2 (discoidin domain receptor family, member 2)
- Gpx3 (glutathione peroxidase 3)
- Ifitm1 (interferon induced transmembrane protein 1)
- Il10 (interleukin 10)
- Mir155 (microRNA 155)
- Mtus1 (mitochondrial tumor suppressor 1)
- Ptch1 (patched 1)
- Rac1 (Rac family small GTPase 1)
- Tert (telomerase reverse transcriptase)
- Tgfa (transforming growth factor alpha)
- Tjp1 (tight junction protein 1)
- Tymp (thymidine phosphorylase)
- Ubr5 (ubiquitin protein ligase E3 component n-recognin 5)
